Organism: Homo sapiens
Source: miEAA, miRTarBase mature

microRNAs (10):
- hsa-miR-1301-3p
- hsa-miR-320a-3p
- hsa-miR-320b
- hsa-miR-320c
- hsa-miR-320d
- hsa-miR-4429
- hsa-miR-5047
- hsa-miR-505-5p
- hsa-miR-6827-5p
- hsa-miR-7156-3p

microRNA set: CTRC
